# DANTHRON

Organism: Homo sapiens
Source: DGIdb

Targets (4):
- RXRA (retinoid X receptor alpha): inhibitor; ChEMBL
- HPGD (15-hydroxyprostaglandin dehydrogenase): DTC
- NFE2L2 (NFE2 like bZIP transcription factor 2): DTC
- EHMT2 (euchromatic histone lysine methyltransferase 2): DTC
